Organism: Arabidopsis thaliana
Source: Gene Ontology annotations
Aspect: cellular component
Evidence codes: IBA biological aspect of ancestor; IEA electronic annotation

Genes annotated directly: part of, IEA (19):
- AT1G80780 (Polynucleotidyl transferase, ribonuclease H-like superfamily protein)
- CAF1a (Polynucleotidyl transferase, ribonuclease H-like superfamily protein)
- AT3G44240 (Polynucleotidyl transferase, ribonuclease H-like superfamily protein)
- AT1G06450 (Polynucleotidyl transferase, ribonuclease H-like superfamily protein)
- AT2G32550 (Cell differentiation, Rcd1-like protein)
- AT5G18420
- AT1G27890 (Polynucleotidyl transferase, ribonuclease H-like superfamily protein)
- AT5G35430 (Tetratricopeptide repeat (TPR)-like superfamily protein)
- AT3G48070 (RING/U-box superfamily protein)
- AT2G28540 (RNA binding (RRM/RBD/RNP motifs) family protein)
- AT2G32070 (Polynucleotidyl transferase, ribonuclease H-like superfamily protein)
- AT3G20800 (Cell differentiation, Rcd1-like protein)
- AT5G12980 (Cell differentiation, Rcd1-like protein)
- AT1G61470 (Polynucleotidyl transferase, ribonuclease H-like superfamily protein)
- AT1G02080 (transcription regulator)
- AT1G27820 (Polynucleotidyl transferase, ribonuclease H-like superfamily protein)
- CAF1b (Polynucleotidyl transferase, ribonuclease H-like superfamily protein)
- AT5G10960 (Polynucleotidyl transferase, ribonuclease H-like superfamily protein)
- AT1G15920 (Polynucleotidyl transferase, ribonuclease H-like superfamily protein)

Genes annotated directly: part of, IEA; IBA (4):
AT1G74870 AT5G62910 AT3G45630 AT5G60170

Further genes annotated to more specific terms (3):
- AT5G18230 (transcription regulator NOT2/NOT3/NOT5 family protein)
- VIP2 (VIRE2 interacting protein 2)
- AT1G07705 (NOT2 / NOT3 / NOT5 family)

GO term: CCR4-NOT complex
The Ccr4-Not complex is an eukaryotically conserved deadenylase that can initiate cytoplasmic mRNA decay, and reduce translation by releasing poly(A)-binding protein (Pab1/PABPC1). Ccr4-Not contains seven core subunits, including two poly(A)-specific exonucleases, Ccr4/CNOT6/CNOT6L and Caf1/Pop2/CNOT7/CNOT8.
Identifier: GO:0030014
Parent terms: is a intracellular protein-containing complex
Child terms with annotated genes: CCR4-NOT core complex (16)
